# positive regulation of T cell receptor signaling pathway (GO:0050862)

Organism: Rattus norvegicus
Source: miEAA, GO Annotations indirect mature

microRNAs (3):
- rno-miR-130b-3p
- rno-miR-21-5p
- rno-miR-29a-3p
